# brachyolmia

Organism: Danio rerio
Source: Alliance of Genome Resources disease annotations
Evidence codes: IEA electronic annotation

An osteochondrodysplasia characterized by generalized platyspondyly without significant long bone abnormalities and short stature.

Associated genes (1):
- trpv4 (transient receptor potential cation channel, subfamily V, member 4): implicated via orthology, IEA based on TRPV4 (Hsa)

Further genes annotated to more specific terms (1):
- ltbp3 (latent transforming growth factor beta binding protein 3)

Identifier: DOID:0050690
Synonyms: brachyrachia
Parent terms: is a osteochondrodysplasia
Child terms with annotated genes: brachyolmia-amelogenesis imperfecta syndrome (1)
